microRNA set: phosphatidylinositol-3-phosphate phosphatase activity (GO:0004438)
Species: Rattus norvegicus
Database: miEAA, GO Annotations indirect mature

microRNAs (9):
rno-miR-351-5p, rno-miR-212-3p, rno-miR-132-3p, rno-miR-26b-5p, rno-miR-21-3p, rno-miR-21-5p, rno-miR-144-3p, rno-miR-26a-5p, rno-miR-216a-5p
